Organism: Caenorhabditis elegans
Source: Gene Ontology annotations
Aspect: molecular function
Evidence codes: IBA biological aspect of ancestor; IDA direct assay

Genes annotated directly (3):
- gcy-31 (Soluble guanylate cyclase gcy-31;guanylate cyclase): enables, IBA
- gcy-33 (Soluble guanylate cyclase gcy-33;guanylate cyclase): enables, IDA PMID:21491957; IBA
- gcy-35 (Guanylate cyclase domain-containing protein;Soluble guanylate cyclase gcy-35): enables, IDA PMID:15220933

Shown not to apply (1):
- glb-6 (Globin-like protein 6): enables, IDA PMID:20518498

GO term: nitric oxide binding
Binding to nitric oxide (NO).
Identifier: GO:0070026
Synonyms: nitrogen monoxide binding; nitrosyl binding; NO binding
Parent terms: is a small molecule binding
